GO term: tRNA transcription by RNA polymerase III
Species: Xenopus tropicalis
Database: Gene Ontology annotations
Description: The synthesis of transfer RNA (tRNA) from a DNA template by RNA polymerase III (Pol III), originating at a Pol III promoter.
Identifier: GO:0042797
Synonyms: tRNA transcription from Pol III promoter; tRNA transcription from RNA polymerase III promoter
Parent terms: is a transcription by RNA polymerase III; is a tRNA transcription
Aspect: biological process
Evidence codes: IBA biological aspect of ancestor

Genes annotated directly: involved in, IBA (5):
polr2e polr2f polr2l.2 polr3a polr3d
